Gene set: Apnea
Species: Homo sapiens
Database: Enrichr library DisGeNET
Set type: genes associated with a disease
Resource: https://www.disgenet.org

Genes (74):
- CPLANE1 (ciliogenesis and planar polarity effector complex subunit 1)
- ABCA3 (ATP binding cassette subfamily A member 3)
- PEX13 (peroxisomal biogenesis factor 13)
- TCTN2 (tectonic family member 2)
- MECP2 (methyl-CpG binding protein 2)
- PCK1 (phosphoenolpyruvate carboxykinase 1)
- TCTN1 (tectonic family member 1)
- FBP1 (fructose-bisphosphatase 1)
- MKS1 (MKS transition zone complex subunit 1)
- DST (dystonin)
- CC2D2A (coiled-coil and C2 domain containing 2A)
- GLRA1 (glycine receptor alpha 1)
- TMEM216 (transmembrane protein 216)
- KCNQ2 (potassium voltage-gated channel subfamily Q member 2)
- CSPP1 (centrosome and spindle pole associated protein 1)
- CEP290 (centrosomal protein 290)
- HTR1A (5-hydroxytryptamine receptor 1A)
- ECHS1 (enoyl-CoA hydratase, short chain 1)
- HTRA2 (HtrA serine peptidase 2)
- SFTPB (surfactant protein B)
- KATNIP (katanin interacting protein)
- SLC6A9 (solute carrier family 6 member 9)
- SLC6A5 (solute carrier family 6 member 5)
- RPGRIP1L (RPGRIP1 like)
- TMEM67 (transmembrane protein 67)
- OPA1 (OPA1 mitochondrial dynamin like GTPase)
- PIBF1 (progesterone immunomodulatory binding factor 1)
- ATP5F1A (ATP synthase F1 subunit alpha)
- TMEM237 (transmembrane protein 237)
- CEP41 (centrosomal protein 41)
- CTSD (cathepsin D)
- AHI1 (Abelson helper integration site 1)
- TMEM231 (transmembrane protein 231)
- SLC18A3 (solute carrier family 18 member A3)
- B9D1 (B9 domain containing 1)
- ALPL (alkaline phosphatase, biomineralization associated)
- PCCA (propionyl-CoA carboxylase subunit alpha)
- CEP120 (centrosomal protein 120)
- D2HGDH (D-2-hydroxyglutarate dehydrogenase)
- FGF12 (fibroblast growth factor 12)
- RARS2 (arginyl-tRNA synthetase 2, mitochondrial)
- ATP1A3 (ATPase Na+/K+ transporting subunit alpha 3)
- BTD (biotinidase)
- PLCB4 (phospholipase C beta 4)
- TMEM138 (transmembrane protein 138)
- ARL13B (ARF like GTPase 13B)
- AMER1 (APC membrane recruitment protein 1)
- INPP5E (inositol polyphosphate-5-phosphatase E)
- ZNF423 (zinc finger protein 423)
- PRNP (prion protein (Kanno blood group))
- PEX5 (peroxisomal biogenesis factor 5)
- SOX9 (SRY-box transcription factor 9)
- GNAI3 (G protein subunit alpha i3)
- BRAT1 (BRCA1 associated ATM activator 1)
- GPHN (gephyrin)
- PLPBP (pyridoxal phosphate binding protein)
- TOE1 (target of EGR1, exonuclease)
- HYLS1 (HYLS1 centriolar and ciliogenesis associated)
- PCCB (propionyl-CoA carboxylase subunit beta)
- LIAS (lipoic acid synthetase)
- HSPD1 (heat shock protein family D (Hsp60) member 1)
- KIAA0586 (KIAA0586)
- NEB (nebulin)
- RNF125 (ring finger protein 125)
- ARMC9 (armadillo repeat containing 9)
- CEP104 (centrosomal protein 104)
- TSPYL1 (TSPY like 1)
- CPT2 (carnitine palmitoyltransferase 2)
- GBA1 (glucosylceramidase beta 1)
- GLUL (glutamate-ammonia ligase)
- BCHE (butyrylcholinesterase)
- NPHP1 (nephrocystin 1)
- LIFR (LIF receptor subunit alpha)
- CRYAB (crystallin alpha B)
